Transcription factor: SOX21 (SRY-box transcription factor 21)
Species: Homo sapiens
Database: DoRothEA, low-confidence levels D and E
Confidence scale: A (highest, curated) to E (lowest, predicted from motifs or co-expression)

Confidence E, positive mode of regulation (659):
A2ML1, AADAC, AADACL2, ABCA10, ABCA12, ABCA5, ABRAXAS1, ACCSL, ADAM17, ADAM28, ADAM29, ADAMDEC1, ADH7, ADPRHL1, AGXT, ALDH1L2, ALDH3A1, ALDH3B2, ALDH7A1, ALDOB, AMPD1, ANGPTL3, ANK3, ANKHD1, ANKRD28,
AP1AR, AP4S1, APBB3, APOA4, APOLD1, AQP2, ARHGAP17, ARHGAP40, ARHGEF1, ARID3B, ARID4B, ARL14, ARMH3, ARSF, ASB5, ASPA, ATF6, ATM, ATP10B, ATP12A, ATP13A4, ATP13A5, ATP2B4, ATP5IF1, ATP6V0A4,
BARX2, BBOX1, BCAS1, BCL11B, BEX5, BFSP1, BICDL2, BLNK, BMP2K, BMP7, BNIP5, BPIFA3, BPIFB1, BPIFC, C14orf39, C16orf89, C19orf33, C1orf116, C1orf210, C1R, CACHD1, CACNA1F, CACNG2, CALHM5, CALML5,
CAMSAP3, CAPG, CAPNS2, CASP14, CATSPERD, CAVIN2, CBLC, CBR4, CBX5, CCDC141, CCNH, CCR1, CD36, CD40LG, CD72, CD80, CDH1, CDH12, CEACAM7, CELF6, CEP192, CERS3, CFAP61, CFAP91, CHCT1,
CISD1, CKMT1A, CLASP2, CLCA2, CLDN8, CLEC16A, CLEC2A, CLEC2B, CLIP4, CNFN, COL17A1, COL1A2, CORIN, CRIPTO, CRYBG1, CRYGN, CRYM, CSTA, CTU1, CUL1, CWC25, CWH43, CXCL17, CXCR2, CYB561,
CYLC1, CYP24A1, CYP2C18, CYP2C9, DAPL1, DCAF8, DCDC1, DDX39A, DDX42, DEFB123, DENND5A, DHX57, DLAT, DLL3, DMD, DMKN, DMP1, DNAH3, DNAJC10, DNMBP, DPY30, DSC1, DSC2, DSC3, DSG1,
DSG3, DSG4, DSP, DTNA, DYDC2, E2F8, EDN1, EIF3A, EIF3E, ELAC2, ELAVL4, EOGT, EPHB1, EPN3, EPS8L1, ERBB3, ERMN, ERP27, ESRP1, ESRP2, ETV2, EVPL, EXOC3, EYA2, EZH1,
F2RL1, FA2H, FAM171B, FAM25A, FAM3B, FANCI, FBLN5, FBXL16, FBXO27, FETUB, FGFR3, FHAD1, FLG, FLG2, FLRT1, FOXN1, FOXP1, FOXR1, FRMPD2, GAB2, GABRA3, GABRQ, GABRR3, GALNT2, GARRE1,
GARS1, GAS2, GATAD2A, GBP6, GDAP1, GGCX, GGT6, GHDC, GIMAP5, GJB4, GJB5, GJB6, GLI3, GNS, GP5, GPR3, GPR32, GPR87, GPX2, GREB1, GRHL2, GRIN1, GSS, GTF2H5, GUCY1B1,
GYG1, HEPH, HEXA, HGH1, HIPK1, HLA-DRB5, HMGCS2, HMHB1, HNRNPA1, HOPX, HRH1, HS3ST4, HS3ST6, HSPA4L, IDO2, IFNA6, IFT81, IGFL1, IGFL2, IL1A, IL1R1, IL22RA1, IL36A, IL36G, IL36RN,
IL37, IL5RA, IMMT, INA, INAVA, IQANK1, IVL, JPH3, KCNJ16, KCNMB2, KIAA0408, KIAA2012, KIF20B, KITLG, KLC3, KLF5, KLHDC7A, KLHL24, KLK11, KLK5, KLK7, KLK8, KPRP, KRT1, KRT10,
KRT14, KRT15, KRT17, KRT2, KRT31, KRT32, KRT33B, KRT5, KRT74, KRT75, KRT77, KRTAP1-1, KRTAP3-1, KRTAP3-2, KRTAP9-3, KRTAP9-4, KRTDAP, KSR1, KYAT1, LAD1, LAMB1, LAMP5, LCE1A, LCE1B, LCE1C,
LCE1D, LCE1E, LCE1F, LCE2A, LCE2B, LCE2D, LCE3D, LCE5A, LCE6A, LEAP2, LGALS7, LGALS7B, LHFPL3, LIMK2, LIN7A, LIPM, LNPEP, LONP1, LONRF2, LORICRIN, LPAR3, LPP, LRATD1, LRBA, LRRIQ1,
LSMEM2, LTBP4, LUC7L2, LY6D, LY6G6C, LYPD2, LYPD6B, MAB21L4, MAGEB4, MAK, MAL2, MANBA, MAP3K13, MAP4K4, MATCAP2, MBD5, MBIP, MBNL2, MEMO1, MFSD11, MICU1, MID1, MINPP1, MIOS, MLC1,
MMP20, MMS19, MOS, MROH2A, MRTFB, MS4A5, MSL1, MT4, MTHFR, MUC15, MUC21, MUCL3, MYCL, MYLK, MYO6, MYOC, MYT1, NCCRP1, NECTIN4, NELL1, NET1, NFASC, NFIA, NHLH2, NIPAL1,
NKX6-2, NLRC4, NMU, NONO, NOTUM, NPHP4, NR2E1, NRG4, NTF4, NTM, NUCB2, NXF2, NXF2B, ODAM, OR1Q1, OR2C3, OR2T3, OR2T34, OR3A1, OR4L1, OR51F2, OR51G1, OR9G9, OTOP3, OTX1,
OVOL1, OVOL2, OXCT1, P2RY6, PADI1, PADI3, PAK6, PATJ, PCCA, PCDHGB1, PCDHGB6, PCLO, PDC, PDCL2, PEX19, PGLYRP2, PGLYRP3, PGLYRP4, PHACTR3, PHF19, PIDD1, PIK3C2G, PIP, PIP5K1C, PKP1,
PKP3, PLA2G2F, PLA2G3, PLA2G4F, PLCE1, PLEKHS1, PLOD2, PLPPR5, PLRG1, PLXDC2, PNLIPRP3, PNRC1, POF1B, POPDC3, PPIG, PPP1R14D, PPP2R5A, PRAME, PRDX6, PROM2, PRR36, PRSS22, PRSS42P, PRSS8, PSAPL1,
PSAT1, PSMB2, PTK6, PTPN12, RAB25, RAB27B, RAB7A, RAET1E, RAET1L, RANBP3, RAPGEF5, RASA2, RASA4B, RASAL1, RASEF, RASGRF1, RB1CC1, RBBP5, RBBP8, RBBP8NL, RCVRN, RDH12, RFX4, RGS22, RHBDL2,
RHCG, RHOA, RHOV, RIMS1, RIPK4, RIT1, RMDN3, RNF151, RNF182, RNF213, RNF216, RNF223, RNF6, RP1, RPA2, RPL36A, RPS6KC1, RRAGC, RRS1, RUNX1, RUSC1, RYR2, S100A14, SAC3D1, SACK1A,
SACK1B, SACK1C, SACK1E, SALL4, SBSN, SCEL, SCGB1D2, SDR16C5, SDR42E1, SDR9C7, SEC13, SEC16A, SERPINA12, SERPINA7, SERPINB11, SERPINB12, SERPINB13, SERPINB2, SERPINB3, SERPINB4, SERPINB5, SERPINB7, SFN, SGPP2, SHANK1,
SHISAL2A, SLC10A2, SLC10A5, SLC13A1, SLC13A2, SLC14A1, SLC16A10, SLC19A4P, SLC22A10, SLC26A10P, SLC39A8, SLC44A1, SLC4A7, SLC6A11, SLC6A13, SLC6A14, SLC9B2, SLIT3, SLURP1, SMAGP, SMR3B, SMTNL1, SNX18, SORBS1, SOX2,
SP8, SPACA1, SPAM1, SPINK5, SPMAP2, SPMIP3, SPMIP9, SPRR2B, SPRR2E, SPRR3, SPRR4, SPTSSB, SPZ1, SRGAP1, SSH1, STARD9, STEAP2, STRIP2, SULT2B1, SULT6B1, SYTL5, TAAR2, TARDBP, TASL, TASOR,
TCAF2, TCERG1L, TCF4, TENM3, TEX30, TEX46, TFAP2A, TFAP2B, TGM3, THAP12, THSD4, THSD7B, TLCD4, TM4SF4, TMEM181, TMEM210, TMEM45B, TMEM9, TMPRSS11F, TMPRSS13, TMPRSS4, TNFRSF11B, TNFSF12, TNFSF12-TNFSF13, TNPO1,
TNS4, TP53AIP1, TP63, TPD52L1, TPK1, TRIM29, TRIM51, TRPC4, TTBK1, TTC22, TTC39A, TTC6, TUBG2, TXNDC2, UBAP2L, UBL3, UGT1A7, UNC5A, UNC5B, UNC93A, URI1, USH1G, USP32, USP54, USP7,
VAV3, VHLL, VN1R1, VSTM2A, VSTM4, WBP1L, WDFY4, WDR35, WFDC5, WNT7B, WRN, WWC2, XIRP2, XRRA1, ZBTB20, ZDHHC3, ZFR, ZHX3, ZNF112, ZNF185, ZNF248, ZNF275, ZNF285, ZNF300, ZNF33A,
ZNF33B, ZNF366, ZNF560, ZNF577, ZNF611, ZNF667, ZNF711, ZNF750, ZRANB1
